microRNA set: NEXMIF
Species: Homo sapiens
Database: miEAA, miRTarBase mature

microRNAs (25):
hsa-miR-190a-3p, hsa-miR-3133, hsa-miR-5011-5p, hsa-miR-216b-3p, hsa-miR-6769a-3p, hsa-miR-362-3p, hsa-miR-603, hsa-miR-600, hsa-miR-5580-3p, hsa-miR-4789-5p, hsa-miR-382-5p, hsa-miR-329-3p, hsa-miR-3941, hsa-miR-8485, hsa-miR-642a-5p, hsa-miR-3943, hsa-miR-6867-5p, hsa-miR-223-5p, hsa-miR-1277-5p, hsa-miR-4667-3p, hsa-miR-4323, hsa-miR-4672, hsa-miR-574-5p, hsa-miR-1470, hsa-miR-466
